Organism: Danio rerio
Source: Alliance of Genome Resources disease annotations
Evidence codes: IEA electronic annotation

Associated genes (2):
- ednraa (endothelin receptor type Aa): implicated via orthology, IEA based on EDNRA (Hsa), Ednra (Mmu)
- ednrab (endothelin receptor type Ab): implicated via orthology, IEA based on EDNRA (Hsa), Ednra (Mmu)

Disease: mandibulofacial dysostosis with alopecia
A syndrome characterized by malar and mandibular hypoplasia, typically associated with abnormalities of the ears and eyelids, and with alopecia.
Identifier: DOID:0060365
Synonyms: MFDA
Parent terms: is a syndrome; is a Mandibulofacial Dysostosis; is a alopecia
